Gene set: Aggression
Species: Homo sapiens
Database: Enrichr library PhenGenI Association 2021
Set type: genes mapped to variants associated with a trait
Resource: https://www.ncbi.nlm.nih.gov/gap/phegeni

Genes (71):
- LINC00906 (long independently transcribed non-coding RNA 906)
- HERPUD2 (HERPUD family member 2)
- MIR5704 (microRNA 5704)
- GOT2P1 (GOT2 pseudogene 1)
- FAM32EP (family with sequence similarity 32 member E, pseudogene)
- IYD (iodotyrosine deiodinase)
- OPCML (opioid binding protein/cell adhesion molecule like)
- FOXK1 (forkhead box K1)
- ABAT (4-aminobutyrate aminotransferase)
- MECOM (MDS1 and EVI1 complex locus)
- MICAL2 (microtubule associated monooxygenase, calponin and LIM domain containing 2)
- LOC101929156
- TRC-GCA6-1 (tRNA-Cys (anticodon GCA) 6-1)
- LOC101927464
- SLC6A6P1 (solute carrier family 6 member 6 pseudogene 1)
- ARFGEF2 (ARF guanine nucleotide exchange factor 2)
- UFM1 (ubiquitin fold modifier 1)
- CHRM3 (cholinergic receptor muscarinic 3)
- GRIA1 (glutamate ionotropic receptor AMPA type subunit 1)
- HMGB3P8 (high mobility group box 3 pseudogene 8)
- MRPS35P3 (mitochondrial ribosomal protein S35 pseudogene 3)
- TCIM (transcriptional and immune response regulator)
- PDSS2 (decaprenyl diphosphate synthase subunit 2)
- LINC01060 (long independently transcribed non-coding RNA 1060)
- MIR4422 (microRNA 4422)
- PHLPP1 (PH domain and leucine rich repeat protein phosphatase 1)
- FMN2 (formin 2)
- RPS26P24 (ribosomal protein S26 pseudogene 24)
- LINC00939 (long independently transcribed non-coding RNA 939)
- SRIP1 (sorcin pseudogene 1)
- RPSAP10 (ribosomal protein SA pseudogene 10)
- PNLIP (pancreatic lipase)
- SPMIP8 (sperm microtubule inner protein 8)
- PLEK (pleckstrin)
- FYN (FYN proto-oncogene, Src family tyrosine kinase)
- TRIM26 (tripartite motif containing 26)
- RPL21P72 (ribosomal protein L21 pseudogene 72)
- H3-3A (H3.3 histone A)
- TBX20 (T-box transcription factor 20)
- CNTN4 (contactin 4)
- ZMAT4 (zinc finger matrin-type 4)
- WAC-AS1 (WAC antisense RNA 1)
- RPL38P2 (RPL38 pseudogene 2)
- FNDC3B (fibronectin type III domain containing 3B)
- ACBD3 (acyl-CoA binding domain containing 3)
- HIPK3 (homeodomain interacting protein kinase 3)
- PHEX (phosphate regulating endopeptidase X-linked)
- CASC17 (cancer susceptibility 17)
- LOC101928923 (uncharacterized LOC101928923)
- NTM (neurotrimin)
- TRIM27 (tripartite motif containing 27)
- ASB4 (ankyrin repeat and SOCS box containing 4)
- CALM2P1 (calmodulin 2 pseudogene 1)
- RPL39P10 (ribosomal protein L39 pseudogene 10)
- KRT18P42 (keratin 18 pseudogene 42)
- PPIAP22 (peptidylprolyl isomerase A pseudogene 22)
- CSMD1 (CUB and Sushi multiple domains 1)
- TRP-AGG5-1 (tRNA-Pro (anticodon AGG) 5-1)
- SPINK2 (serine peptidase inhibitor Kazal type 2)
- LYZL1 (lysozyme like 1)
- HSPA8P12 (heat shock protein family A (Hsp70) member 8 pseudogene 12)
- DKK3 (dickkopf Wnt signaling pathway inhibitor 3)
- MBOAT1 (membrane bound glycerophospholipid O-acyltransferase 1)
- CNRIP1 (cannabinoid receptor interacting protein 1)
- COL13A1 (collagen type XIII alpha 1 chain)
- RNA5SP470 (RNA, 5S ribosomal pseudogene 470)
- SDE2 (spliceosome associated SDE2)
- RPL21P93 (ribosomal protein L21 pseudogene 93)
- BEND3 (BEN domain containing 3)
- MAN2A1 (mannosidase alpha class 2A member 1)
- MIR3924 (microRNA 3924)
